Organism: Homo sapiens
Source: LncTarD

Positively regulated targets (1):
- CD274 (CD274 molecule): Endometrial cancer, ceRNA(miR-34a), apoptosis process(+);cell viability(-); PMID 32748220

Negatively regulated targets (2):
- MIR34C (microRNA 34c): Ovarian cancer, sponge, cell proliferation(+);cell migration(+); PMID 29576507
- MIR34A (microRNA 34a): Ovarian cancer, sponge, cell proliferation(+);cell migration(+); PMID 29576507

Regulator (lncRNA or gene): LNCOC1 (lncRNA associated with ovarian cancer 1)
